# phosphatase activity (GO:0016791)

Organism: Mus musculus
Source: miEAA, GO Annotations indirect mature

microRNAs (71):
mmu-miR-5135, mmu-miR-449c-5p, mmu-miR-5125, mmu-miR-34b-5p, mmu-miR-145a-5p, mmu-miR-3082-5p, mmu-miR-149-5p, mmu-miR-466f-3p, mmu-miR-34c-5p, mmu-miR-292a-5p, mmu-miR-199a-5p, mmu-miR-7b-5p, mmu-miR-362-5p, mmu-miR-30e-5p, mmu-miR-181a-5p, mmu-miR-1930-5p, mmu-miR-670-5p, mmu-miR-3971, mmu-miR-495-3p, mmu-miR-3069-5p, mmu-miR-124-3p, mmu-miR-1954, mmu-miR-504-5p, mmu-miR-335-3p, mmu-miR-139-5p,
mmu-miR-301b-3p, mmu-miR-296-3p, mmu-miR-15a-5p, mmu-miR-544-3p, mmu-miR-125a-5p, mmu-miR-3108-5p, mmu-miR-3095-3p, mmu-miR-449a-5p, mmu-miR-450a-5p, mmu-miR-223-3p, mmu-miR-1199-5p, mmu-miR-224-5p, mmu-miR-466m-3p, mmu-miR-290a-5p, mmu-miR-532-3p, mmu-miR-574-5p, mmu-miR-3059-5p, mmu-miR-125b-5p, mmu-miR-324-3p, mmu-miR-26a-5p, mmu-miR-10a-5p, mmu-miR-5101, mmu-miR-758-3p, mmu-miR-466i-3p, mmu-miR-743a-3p,
mmu-miR-466o-3p, mmu-miR-129-5p, mmu-miR-34a-5p, mmu-miR-9-5p, mmu-miR-24-3p, mmu-miR-541-5p, mmu-miR-665-3p, mmu-miR-1192, mmu-miR-449b, mmu-miR-155-5p, mmu-miR-3062-5p, mmu-let-7b-5p, mmu-miR-706, mmu-miR-339-5p, mmu-miR-362-3p, mmu-miR-1298-5p, mmu-miR-425-5p, mmu-miR-329-3p, mmu-miR-743b-3p, mmu-miR-17-5p, mmu-miR-10b-5p
